# LMTK2

Organism: Homo sapiens
Source: miEAA, NPInter mature

microRNAs (62):
hsa-miR-100-3p, hsa-miR-1251-5p, hsa-miR-125b-2-3p, hsa-miR-1271-5p, hsa-miR-128-3p, hsa-miR-130a-3p, hsa-miR-130b-3p, hsa-miR-135a-5p, hsa-miR-135b-3p, hsa-miR-137-3p, hsa-miR-141-3p, hsa-miR-148a-3p, hsa-miR-148b-3p, hsa-miR-152-3p, hsa-miR-182-3p, hsa-miR-183-3p, hsa-miR-1911-3p, hsa-miR-200a-3p, hsa-miR-216a-3p, hsa-miR-24-2-5p, hsa-miR-301a-3p, hsa-miR-301b-3p, hsa-miR-30c-1-3p, hsa-miR-3163, hsa-miR-365a-3p,
hsa-miR-365b-3p, hsa-miR-3666, hsa-miR-3681-3p, hsa-miR-373-3p, hsa-miR-384, hsa-miR-4275, hsa-miR-4284, hsa-miR-4295, hsa-miR-4299, hsa-miR-4305, hsa-miR-449b-3p, hsa-miR-454-3p, hsa-miR-486-3p, hsa-miR-513b-5p, hsa-miR-517-5p, hsa-miR-518d-3p, hsa-miR-518e-3p, hsa-miR-518f-3p, hsa-miR-519a-3p, hsa-miR-519b-3p, hsa-miR-519c-3p, hsa-miR-520c-3p, hsa-miR-522-3p, hsa-miR-523-3p, hsa-miR-526a-5p,
hsa-miR-539-5p, hsa-miR-545-3p, hsa-miR-548c-3p, hsa-miR-551b-3p, hsa-miR-615-3p, hsa-miR-616-3p, hsa-miR-624-3p, hsa-miR-634, hsa-miR-874-3p, hsa-miR-888-3p, hsa-miR-936, hsa-miR-96-3p
